proteasome storage granule
Xenopus tropicalis, Gene Ontology annotations

An aggregation of proteasome core protease (CP) and regulatory particle (RP) complexes that localizes in the cytoplasm as dot-like structures when cells are in a quiescent state.

Identifier: GO:0034515
Parent terms: is a intracellular membraneless organelle; part of cytoplasm
Aspect: cellular component
Evidence codes: IBA biological aspect of ancestor

Genes annotated directly (2):
- psmd2 (proteasome 26S subunit ubiquitin receptor, non-ATPase 2): is active in, IBA
- psmd1 (proteasome 26S subunit, non-ATPase 1): is active in, IBA
